Compound: testosterone propionate
Species: Homo sapiens
Database: DSigDB
Evidence: approved drug, PubChem bioassay activity

Targets (7):
- AR (androgen receptor): Ki 0.00025 uM; Potency 0.0013 uM; Potency 0.0017 uM; Potency 0.0039 uM
- ESR1 (estrogen receptor 1): Potency 0.0227 uM; Potency 0.0344 uM; Potency 2.8184 uM; Potency 3.2286 uM
- IL1B (interleukin 1 beta)
- KCNK3 (potassium two pore domain channel subfamily K member 3)
- NR3C1 (nuclear receptor subfamily 3 group C member 1): Potency 4.8966 uM; Potency 5.1169 uM; Potency 31.6228 uM
- TARDBP (TAR DNA binding protein): Potency 14.1254 uM
- TSHR (thyroid stimulating hormone receptor): Potency 15.8489 uM
